microRNA set: sphingoid catabolic process (GO:0046521)
Species: Homo sapiens
Database: miEAA, GO Annotations indirect mature

microRNAs (5):
hsa-miR-506-3p hsa-miR-659-3p hsa-miR-125b-5p hsa-miR-484 hsa-miR-124-3p
